# regulation of membrane tubulation

Organism: Bos taurus
Source: Gene Ontology annotations
Aspect: biological process
Evidence codes: IMP mutant phenotype

Any process that modulates the frequency, rate or extent of membrane tubulation.

Genes annotated directly (1):
- PRPH2 (peripherin 2): involved in, IMP PMID:28325841

Further genes annotated to more specific terms (2):
ASAP1 ATP10A

Identifier: GO:1903525
Synonyms: regulation of plasma membrane tubulation
Parent terms: is a regulation of plasma membrane organization
Regulates: regulates plasma membrane tubulation
Child terms with annotated genes: positive regulation of membrane tubulation (2)
